# PMC3283059 F2

Organism: Homo sapiens
Source: Enrichr library PFOCR Pathways 2023
Set type: genes read from a pathway figure of a published paper
Resource: https://pfocr.wikipathways.org/

Genes (15):
ATF2, MEF2C, CILK1, EGFR, FLNA, ECSIT, DAO, SRF, MAX, JUN, NF1, MOS, FAS, TNF, TAB2

Study: PMC3283059
